# cyp17a1

Organism: Homo sapiens
Source: Harmonizome dataset GeneRIF Biological Term Annotations
Set type: biological term
Association: gene-biological term associations from literature-supported statements describing functions of genes
Measurement: association by literature curation

cytochrome P450, family 17, subfamily A, polypeptide 1. This gene encodes a member of the cytochrome P450 superfamily of enzymes. The cytochrome P450 proteins are monooxygenases which catalyze many reactions involved in drug metabolism and synthesis of cholesterol, steroids and other lipids. This protein localizes to the endoplasmic reticulum. It has both 17alpha-hydroxylase and 17,20-lyase activities and is a key enzyme in the steroidogenic pathway that produces progestins, mineralocorticoids, glucocorticoids, androgens, and estrogens. Mutations in this gene are associated with isolated steroid-17 alpha-hydroxylase deficiency, 17-alpha-hydroxylase/17,20-lyase deficiency, pseudohermaphroditism, and adrenal hyperplasia. [provided by RefSeq, Jul 2008] (NCBI Entrez Gene Database, 1586)

Genes (25):
AKR1C3 AR CACNB2 COMT CSK CYB5A CYP11A1 CYP17A1 CYP19A1 CYP21A2 ESR1 ESR2 FGF5 HSD11B1 HSD17B6 HSD3B1 HSD3B2 LHCGR MTHFR NT5C2 PLEKHA7 POR SRD5A1 SRD5A2 STK39
